Organism: Mus musculus
Source: Alliance of Genome Resources disease annotations
Evidence codes: IEA electronic annotation; TAS traceable author statement

Associated genes (2):
- Ldb1 (LIM domain binding 1): implicated, TAS (Ldb1<tm1Witz>) PMID:17316599
- Lmx1b (LIM homeobox transcription factor 1 beta): implicated, TAS (Lmx1b<tm1Rjo>) PMID:15562281; TAS (Lmx1b<tm1Rjo>) PMID:9590288; TAS (Lmx1b<tm4.1Rjo>) PMID:17316599 | implicated via orthology, IEA based on LMX1B (Hsa)

Disease: nail-patella syndrome
A syndrome characterized by nail dysplasia and absent or hypoplastic patellae that has material basis in heterozygous mutation in the LMX1B gene on chromosome 9q33.3.
Identifier: DOID:9467
Synonyms: Fong disease; hereditary onychoostedysplasia; Hereditary Onycho-Osteodysplasia; Hereditary Osteo-Onychodysplasia; iliac horn syndrome; NPS
Parent terms: is a autosomal dominant disease; is a syndrome; is a arthropathy; is a nail disease; is a Multiple Abnormalities
